Erectile Dysfunction
Homo sapiens, Enrichr library PhenGenI Association 2021

Set type: genes mapped to variants associated with a trait
Resource: https://www.ncbi.nlm.nih.gov/gap/phegeni

Genes (46):
- ACTL8 (actin like 8)
- ALCAM (activated leukocyte cell adhesion molecule)
- AOPEP (aminopeptidase O (putative))
- CCT4P2 (chaperonin containing TCP1 subunit 4 pseudogene 2)
- CELA2A (chymotrypsin like elastase 2A)
- CHMP5 (charged multivesicular body protein 5)
- CMKLR1 (chemerin chemokine-like receptor 1)
- CNNM3 (cyclin and CBS domain divalent metal cation transport mediator 3)
- CNTNAP5 (contactin associated protein family member 5)
- DCAF8L1 (DDB1 and CUL4 associated factor 8 like 1)
- DCLK3 (doublecortin like kinase 3)
- F13B (coagulation factor XIII B chain)
- FICD (FIC domain protein adenylyltransferase)
- FLJ33581
- FSHR (follicle stimulating hormone receptor)
- GBE1 (1,4-alpha-glucan branching enzyme 1)
- GLI2 (GLI family zinc finger 2)
- GPR165P (G protein-coupled receptor 165, pseudogene)
- H2AP (H2A.P histone)
- HEPH (hephaestin)
- HMGB1P22 (high mobility group box 1 pseudogene 22)
- HNRNPA3P8 (heterogeneous nuclear ribonucleoprotein A3 pseudogene 8)
- IGSF21 (immunoglobin superfamily member 21)
- LRP1B (LDL receptor related protein 1B)
- MAGEB18 (MAGE family member B18)
- MIR6134 (microRNA 6134)
- NBPF21P (NBPF member 21, pseudogene)
- NFX1 (nuclear transcription factor, X-box binding 1)
- PDK1 (pyruvate dehydrogenase kinase 1)
- PHACTR2 (phosphatase and actin regulator 2)
- POM121L3P (POM121 transmembrane nucleoporin like 3, pseudogene)
- PTCHD1-AS (PTCHD1 and PHEX antisense RNA)
- PTGFRN (prostaglandin F2 receptor inhibitor)
- RAPGEF4-AS1 (RAPGEF4 antisense RNA 1)
- RMDN2 (regulator of microtubule dynamics 2)
- RNA5SP87 (RNA, 5S ribosomal pseudogene 87)
- RPL28P3 (ribosomal protein L28 pseudogene 3)
- RPP40P1 (ribonuclease P/MRP subunit p40 pseudogene 1)
- SYTL5 (synaptotagmin like 5)
- TDRD15 (tudor domain containing 15)
- THUMPD2 (THUMP domain 2 tRNA and snRNA guanosine methyltransferase)
- TMEM178A (transmembrane protein 178A)
- TRE-CTC12-1 (tRNA-Glu (CTC) 12-1)
- TSN (translin)
- TTC7A (tetratricopeptide repeat domain 7A)
- ZC4H2 (zinc finger C4H2-type containing)
